# NONHSAG043853

Organism: Homo sapiens
Source: miEAA, NPInter mature

microRNAs (9):
- hsa-miR-20b-3p
- hsa-miR-106a-3p
- hsa-miR-140-3p
- hsa-miR-106b-3p
- hsa-miR-3529-5p
- hsa-miR-379-3p
- hsa-miR-519d-3p
- hsa-miR-526b-3p
- hsa-miR-93-3p
